Gene list: MELAS Syndrome
Species: Homo sapiens
Database: Enrichr library DisGeNET
Set type: genes associated with a disease
Resource: https://www.disgenet.org

Genes (40):
- COL4A1 (collagen type IV alpha 1 chain)
- FASTKD2 (FASTK mitochondrial RNA regulator 2)
- FGF21 (fibroblast growth factor 21)
- HLA-C (major histocompatibility complex, class I, C)
- HSD17B6 (hydroxysteroid 17-beta dehydrogenase 6)
- IL1A (interleukin 1 alpha)
- IL1B (interleukin 1 beta)
- MAPKAP1 (MAPK associated protein 1)
- MT-ATP6 (mitochondrially encoded ATP synthase 6)
- MT-CO1 (mitochondrially encoded cytochrome c oxidase I)
- MT-CO2 (mitochondrially encoded cytochrome c oxidase II)
- MT-CO3 (mitochondrially encoded cytochrome c oxidase III)
- MT-CYB (mitochondrially encoded cytochrome b)
- MT-ND1 (mitochondrially encoded NADH dehydrogenase 1)
- MT-ND4 (mitochondrially encoded NADH dehydrogenase 4)
- MT-ND5 (mitochondrially encoded NADH dehydrogenase 5)
- MT-ND6 (mitochondrially encoded NADH dehydrogenase 6)
- MT-TA (mitochondrially encoded tRNA alanine)
- MT-TC (mitochondrially encoded tRNA cysteine)
- MT-TF (mitochondrially encoded tRNA phenylalanine)
- MT-TH (mitochondrially encoded tRNA histidine)
- MT-TK (mitochondrially encoded tRNA lysine)
- MT-TL1 (mitochondrially encoded tRNA leucine 1 (UUA/G))
- MT-TQ (mitochondrially encoded tRNA glutamine)
- MT-TS1 (mitochondrially encoded tRNA serine 1 (UCN))
- MT-TS2 (mitochondrially encoded tRNA serine 2 (AGU/C))
- MT-TV (mitochondrially encoded tRNA valine)
- MT-TW (mitochondrially encoded tRNA tryptophan)
- MTERF1 (mitochondrial transcription termination factor 1)
- NDUFA1 (NADH:ubiquinone oxidoreductase subunit A1)
- NDUFS1 (NADH:ubiquinone oxidoreductase core subunit S1)
- OR10T2 (olfactory receptor family 10 subfamily T member 2)
- PNP (purine nucleoside phosphorylase)
- POLG (DNA polymerase gamma, catalytic subunit)
- RARS2 (arginyl-tRNA synthetase 2, mitochondrial)
- SOD1 (superoxide dismutase 1)
- SOD2 (superoxide dismutase 2)
- TNFSF10 (TNF superfamily member 10)
- TWNK (twinkle mtDNA helicase)
- TXNRD1 (thioredoxin reductase 1)
